Neck muscle weakness
Homo sapiens, Human Phenotype Ontology gene annotations

Decreased strength of the neck musculature.

Identifier: HP:0000467
Synonyms: Floppy neck
Parent terms: is a Muscle weakness
Child terms with annotated genes: Neck flexor weakness (44)

Genes with this phenotype in their diseases (63):
- TPM2 (tropomyosin 2): congenital myopathy 23 (OMIM:609285, 3/3); Childhood-onset nemaline myopathy (ORPHA:171439, occasional)
- DNM2 (dynamin 2): autosomal dominant centronuclear myopathy (OMIM:160150, 3/4)
- MTM1 (myotubularin 1): X-linked myotubular myopathy (OMIM:310400)
- RRM2B (ribonucleotide reductase regulatory TP53 inducible subunit M2B): Kearns-Sayre syndrome (ORPHA:480, occasional)
- NEB (nebulin): Childhood-onset nemaline myopathy (ORPHA:171439, occasional)
- GALC (galactosylceramidase): Infantile Krabbe disease (ORPHA:206436, very rare)
- CFL2 (cofilin 2): nemaline myopathy 7 (OMIM:610687, 2/2)
- COL6A2 (collagen type VI alpha 2 chain): Bethlem muscular dystrophy (ORPHA:610, frequent)
- GFPT1 (glutamine--fructose-6-phosphate transaminase 1): congenital myasthenic syndrome 12 (OMIM:610542)
- CHRNE (cholinergic receptor nicotinic epsilon subunit): congenital myasthenic syndrome 4B (OMIM:616324)
- LPIN1 (lipin 1): Genetic recurrent myoglobinuria (ORPHA:99845, occasional)
- CRYAB (crystallin alpha B): Alpha-B crystallin-related late-onset myopathy (ORPHA:399058, frequent)
- MT-TL1 (mitochondrially encoded tRNA leucine 1 (UUA/G)): Kearns-Sayre syndrome (ORPHA:480, occasional)
- DYSF (dysferlin): Distal myopathy with anterior tibial onset (ORPHA:178400)
- MYH2 (myosin heavy chain 2): myopathy, proximal, and ophthalmoplegia (OMIM:605637)
- KBTBD13 (kelch repeat and BTB domain containing 13): Childhood-onset nemaline myopathy (ORPHA:171439, occasional)
- SLC22A5 (solute carrier family 22 member 5): Systemic primary carnitine deficiency (ORPHA:158, very frequent)
- LAMB2 (laminin subunit beta 2): Synaptic congenital myasthenic syndrome (ORPHA:98915, frequent)
- PNPLA2 (patatin like domain 2, triacylglycerol lipase): neutral lipid storage myopathy (OMIM:610717, occasional); Neutral lipid storage disease with myopathy (ORPHA:98908, occasional)
- GMPPB (GDP-mannose pyrophosphorylase B): GMPPB-related limb-girdle muscular dystrophy R19 (ORPHA:363623, occasional)
- MT-CO1 (mitochondrially encoded cytochrome c oxidase I): Genetic recurrent myoglobinuria (ORPHA:99845, occasional)
- TRIP4 (thyroid hormone receptor interactor 4): congenital muscular dystrophy-respiratory failure-skin abnormalities-joint hyperlaxity syndrome (OMIM:617066, 4/4); Congenital muscular dystrophy-respiratory failure-skin abnormalities-joint hyperlaxity syndrome (ORPHA:486815, frequent)
- FA2H (fatty acid 2-hydroxylase): Autosomal recessive spastic paraplegia type 35 (ORPHA:171629, occasional)
- SYNE1 (spectrin repeat containing nuclear envelope protein 1): Emery-Dreifuss muscular dystrophy 4, autosomal dominant (OMIM:612998)
- ADCY5 (adenylate cyclase 5): dyskinesia with orofacial involvement, autosomal dominant (OMIM:606703, 1/2)
- NOTCH2NLC (notch 2 N-terminal like C): oculopharyngodistal myopathy 3 (OMIM:619473, 3/7)
- COL6A1 (collagen type VI alpha 1 chain): Bethlem muscular dystrophy (ORPHA:610, frequent); Bethlem myopathy 1A (OMIM:158810, 1/1)
- KLHL41 (kelch like family member 41): Childhood-onset nemaline myopathy (ORPHA:171439, occasional)
- MYH7 (myosin heavy chain 7): Laing distal myopathy (ORPHA:59135, frequent); MYH7-related skeletal myopathy (OMIM:160500)
- MORC2 (MORC family CW-type zinc finger 2): Autosomal dominant Charcot-Marie-Tooth disease type 2Z (ORPHA:466768, occasional)
- SELENON (selenoprotein N): Rigid spine syndrome (ORPHA:97244, very frequent)
- PABPN1 (poly(A) binding protein nuclear 1): oculopharyngeal muscular dystrophy 1 (OMIM:164300)
- TGM6 (transglutaminase 6): spinocerebellar ataxia type 35 (OMIM:613908); Spinocerebellar ataxia type 35 (ORPHA:276193, occasional)
- PSAP (prosaposin): Infantile Krabbe disease (ORPHA:206436, very rare)
- MTMR14 (myotubularin related protein 14): autosomal dominant centronuclear myopathy (OMIM:160150, 3/4)
- CHRNA1 (cholinergic receptor nicotinic alpha 1 subunit): myasthenic syndrome, congenital, 1B, fast-channel (OMIM:608930, 2/2)
- COL6A3 (collagen type VI alpha 3 chain): Bethlem muscular dystrophy (ORPHA:610, frequent)
- LMNA (lamin A/C): congenital muscular dystrophy due to LMNA mutation (OMIM:613205, 12/15)
- OBSCN (obscurin, cytoskeletal calmodulin and titin-interacting RhoGEF): Genetic recurrent myoglobinuria (ORPHA:99845, occasional)
- TPM3 (tropomyosin 3): congenital myopathy 4B, autosomal recessive (OMIM:609284); Childhood-onset nemaline myopathy (ORPHA:171439, occasional)
- MYPN (myopalladin): Childhood-onset nemaline myopathy (ORPHA:171439, occasional)
- COL13A1 (collagen type XIII alpha 1 chain): Synaptic congenital myasthenic syndrome (ORPHA:98915, frequent)
- PRPS1 (phosphoribosyl pyrophosphate synthetase 1): Lethal ataxia with deafness and optic atrophy (ORPHA:1187, frequent)
- JAG2 (jagged canonical Notch ligand 2): muscular dystrophy, limb-girdle, autosomal recessive 27 (OMIM:619566, 19/23)
- SLC5A7 (solute carrier family 5 member 7): congenital myasthenic syndrome 20 (OMIM:617143, 1/5)
- MEGF10 (multiple EGF like domains 10): congenital myopathy 10B (OMIM:620249, 1/1)
- SLC52A3 (solute carrier family 52 member 3): Brown-Vialetto-van Laere syndrome 1 (OMIM:211530)
- CAV3 (caveolin 3): Distal myopathy, Tateyama type (ORPHA:488650, very rare)
- MYL1 (myosin light chain 1): congenital myopathy with reduced type 2 muscle fibers (OMIM:618414, 1/2)
- LRIF1 (ligand dependent nuclear receptor interacting factor 1): facioscapulohumeral muscular dystrophy 3, digenic (OMIM:619477, 1/1)
- SLC25A1 (solute carrier family 25 member 1): myasthenic syndrome, congenital, 23, presynaptic (OMIM:618197)
- ACTA1 (actin alpha 1, skeletal muscle): Zebra body myopathy (ORPHA:97240, very frequent); Rigid spine syndrome (ORPHA:97244, very frequent); Childhood-onset nemaline myopathy (ORPHA:171439, occasional)
- MT-ATP8 (mitochondrially encoded ATP synthase 8): Kearns-Sayre syndrome (ORPHA:480, occasional)
- SLC52A2 (solute carrier family 52 member 2): Brown-Vialetto-van Laere syndrome 2 (OMIM:614707)
- TMEM43 (transmembrane protein 43): Emery-Dreifuss muscular dystrophy 7, autosomal dominant (OMIM:614302, 2/2)
- COL12A1 (collagen type XII alpha 1 chain): Bethlem muscular dystrophy (ORPHA:610, frequent)
- MUSK (muscle associated receptor tyrosine kinase): congenital myasthenic syndrome 9 (OMIM:616325, 13/17)
- CHRND (cholinergic receptor nicotinic delta subunit): congenital myasthenic syndrome 3B (OMIM:616322)
- MT-CO3 (mitochondrially encoded cytochrome c oxidase III): Genetic recurrent myoglobinuria (ORPHA:99845, occasional)
- PYROXD1 (pyridine nucleotide-disulphide oxidoreductase domain 1): myofibrillar myopathy 8 (OMIM:617258, 2/9)
- ORAI1 (ORAI calcium release-activated calcium modulator 1): myopathy, tubular aggregate, 2 (OMIM:615883)
- COLQ (collagen like tail subunit of asymmetric acetylcholinesterase): Synaptic congenital myasthenic syndrome (ORPHA:98915, frequent); congenital myasthenic syndrome 5 (OMIM:603034, 1/6)
- DES (desmin): myofibrillar myopathy 1 (OMIM:601419)

Further genes annotated to more specific terms (28):
- RNASEH1 (ribonuclease H1)
- TARDBP (TAR DNA binding protein)
- LMOD3 (leiomodin 3)
- FUS (FUS DNA/RNA binding protein)
- CNBP (CCHC-type zinc finger nucleic acid binding protein)
- SPG11 (SPG11 vesicle trafficking associated, spatacsin)
- CHCHD10 (coiled-coil-helix-coiled-coil-helix domain containing 10)
- FLNC (filamin C)
- HSPB8 (heat shock protein family B (small) member 8)
- TRMT2B (tRNA methyltransferase 2B)
- SGCG (sarcoglycan gamma)
- SPTLC1 (serine palmitoyltransferase long chain base subunit 1)
- GNE (glucosamine (UDP-N-acetyl)-2-epimerase/N-acetylmannosamine kinase)
- ATP13A2 (ATPase cation transporting 13A2)
- TTN (titin)
- UBQLN2 (ubiquilin 2)
- TRIM32 (tripartite motif containing 32)
- SPTLC2 (serine palmitoyltransferase long chain base subunit 2)
- PLIN4 (perilipin 4)
- SORD (sorbitol dehydrogenase)
- SIGMAR1 (sigma receptor chaperone 1)
- GYG1 (glycogenin 1)
- ERLIN1 (ER lipid raft associated 1)
- POLG (DNA polymerase gamma, catalytic subunit)
- TOP3A (DNA topoisomerase III alpha)
- LAMA2 (laminin subunit alpha 2)
- TNNT1 (troponin T1, slow skeletal type)
- ALS2 (alsin Rho guanine nucleotide exchange factor ALS2)
